# CMLT1

Organism: Homo sapiens
Source: Harmonizome dataset DepMap CRISPR Gene Dependency
Set type: cell line
Association: gene-cell line associations by sensitivity of cell line to gene knockdown
Measurement: relative cell proliferation

Chronic Myelogenous Leukemia cell line (Cancer Dependency Map)

Genes (983):
RP1L1, SORBS3, FMO5, NXT2, CA12, STS, OR51A7, CSNK1G3, GREB1, TRDMT1, PLA2G5, TAFA2, SLC9C2, SLC24A1, HIPK3, LCTL, GPR63, NUDT7, ZBTB44, PAFAH1B2, FAM219B, SAXO1, SCARA3, TMTC2, DLG2,
ASPHD2, CPNE3, SYTL2, SLC5A2, S1PR4, FAM24A, HMGCL, NPPC, STPG2, BBS12, NOG, NETO1, ATP13A4, SPATA16, ETNPPL, NTF3, RPS6KA2, IL22RA1, SAMD9L, FLT1, METTL21C, TCIM, CPNE5, NDP, RHAG,
TOX, ANO4, EFCAB13, SERPINA4, SLC18B1, TPRG1, AGAP1, MASP1, CEACAM21, CPNE9, BCO1, PATE2, MMAA, GFOD2, EDEM2, HSF2, NDST3, GCNT4, FBLN2, MAGEE2, CARMIL2, SNX5, MAGEE1, STAT4, C16orf46,
COLQ, FMO2, APOBR, APIP, DOK4, CPA6, NCAM2, GRPEL2, SPSB4, UNC5CL, PDK3, SPACA9, ISG20, IDO1, NECAP1, ABHD5, AMIGO3, ZNF793, WDR35, GCNA, BMP1, CALHM1, VSX1, DNAH7, PGM2,
UPK1B, LCN9, AGBL1, TYSND1, HOMER1, SLC6A2, RAB27A, EFCAB11, FAM76B, CYGB, CCL5, PRKACG, BTRC, CCDC124, DYNC2LI1, NPY, PRTFDC1, F8, DCD, ABL1, EML4, ZNF469, UBQLN2, ZNF540, ZNF768,
PRRG1, MIER1, MPDZ, XIRP2, EID2, ZNF106, NT5C1A, LEPROT, TSPAN14, SLC17A9, TANGO2, GNG3, CAPN3, PNPLA7, AMPD3, NIT2, ADAM22, OR6C65, CPB2, SDCCAG8, NEDD4, DNM3, PABIR2, PAPPA, PBK,
TCTN2, STKLD1, TMEM268, SLC25A43, HP1BP3, ABHD2, LRRTM4, RPGRIP1L, CACNA2D3, CFAP263, CPXM1, LRP1B, CLMB, SP4, OR5T2, TKFC, FSD2, METTL13, SCN3A, DUSP7, VWDE, NAAA, DHRS12, C21orf91, ENDOV,
EPHX3, LIPM, BTNL8, COX7A2L, SGCZ, SLC25A13, TIMP1, RHBDL1, NANOS2, CPT1B, SSH1, DUOX2, TEK, THUMPD3, ZNF430, RBP3, TUBB6, LEP, CFAP44, ARMH2, CATSPER3, DLEC1, IL11, DENND6B, SCML2,
KIAA1586, CCDC85A, SPPL2C, ATP2A1, ARHGAP45, CIMAP1D, SSC5D, BPNT2, GTF2A1L, ANKRD22, CCDC183, TRIM77, KDR, GPR21, CEMIP, IP6K3, PCED1B, DNAH2, UNC80, ANKRD37, DGCR6, CMTM3, PLEKHG7, CUL9, OVOL1,
OR2A5, KANSL1L, HESX1, SMARCA1, KIF6, CD99L2, DIPK2B, NAV1, COL21A1, STARD4, SCGB3A1, SLC28A2, FAM184A, IGSF6, SYNGR2, LGALS2, MPP4, GDAP1, ABCB11, CST8, ZNF292, LYPD6, TPP2, HLA-DQB2, RTBDN,
C2orf15, PHOSPHO1, ATG13, CTTNBP2NL, ISOC1, HLA-DQA2, CBLL2, RSPH1, GAS2, ITPRID2, KISS1, AHSG, RAB6B, SEC24B, ATP4A, TSSK6, FGD6, PGK2, PKP3, METTL24, PITPNC1, SERPINB3, BRDT, NPW, CUBN,
H3C7, EVC, CHRNE, REEP1, PIP4P1, FBXO4, PRR15L, CNIH3, TAS2R50, CNOT6L, ZNF141, TNFRSF8, MYL10, C6orf62, AMN, PAPLN, PON3, ZNF334, HPSE2, KAZALD1, CEMP1, TMEM260, TNFSF15, USP24, WDPCP,
KLF9, SETD3, OR6P1, PDGFC, KRTAP19-5, USP26, PODXL, LIPI, FAM114A1, SECISBP2, PRAME, MSTN, KPNA5, MS4A5, DLK1, TAS2R43, PLBD1, PUDP, ENPP3, TTC3, HFM1, PCDHA11, SPOPL, TMED5, CD55,
C22orf31, TPTE2, NRP2, CYP2S1, SCML1, PAIP2, IL4R, STX3, KCNE3, TICAM1, ITM2B, HES5, OPCML, TEX11, GNG2, SCYL3, DECR1, ITK, CD1D, CALCB, ZNF502, ADCK2, SPMIP3, JPH2, ATP1B4,
KLRG1, MMRN1, PTPRM, CYP3A4, EBF3, BMAL1, FICD, ZC3H11D, WDTC1, STK3, YBX3, TOGARAM1, PANK2, PHLDA3, NIPAL2, OR5B17, SHH, ZNF26, SRL, CD40LG, ZNF804B, ELF4, GRXCR1, MEGF6, PLCL1,
SH2D2A, GCLM, ZMYND11, ASB6, NTSR2, MTFP1, JOSD1, OR5K4, PRMT8, TPM3, OLIG2, SDC4, CFH, MCTP2, IL15, CD93, VAV2, GPR174, LPO, LEMD3, STX2, TRAF1, FBLN5, POLL, CCDC142,
SUCLG1, RETREG1, ANKRD24, ALDH1B1, FHIP2B, SPAG8, COL4A2, ULBP2, TTC38, GPX8, ACOT6, ZFHX4, COMMD10, PFN4, SLCO4A1, LGALS14, FAM20A, PPIC, CLDN2, BPIFB2, ATL3, OR2D3, IL26, ACP2, EDC3,
UBE2F, LPGAT1, CHIC1, KLHL24, USP21, PDCD2L, ARHGEF33, ZNF844, EFCAB9, SH3GL3, SUMF1, IFIT2, CDC42BPA, NACAD, EHBP1, PSAT1, BTBD10, SP8, PLCE1, SESN1, LILRB4, CELF2, SNX29, SERINC3, GARIN6,
NIT1, ZNF546, FAM216A, DGKB, BCL11B, HACE1, NGB, SFMBT1, AGRN, ALDH4A1, ZIC4, TNRC6A, TRIM17, SLC25A1, OR10AG1, CKAP2, FRMPD1, SPMIP7, CAPN5, SLAIN2, AKTIP, ZNF787, PRICKLE2, TMPRSS2, MLLT6,
METTL2A, PNLIPRP1, CSNK2A2, RTN4, GCFC2, GPX1, CETN3, PLN, ENPP6, DRC11, CDX4, STOX1, MCIDAS, GPR65, TMEM138, SIRPB2, LMBRD1, SLC34A3, HNRNPH2, MSI2, OR4D1, CFAP47, MAGEB18, VEPH1, DPY19L3,
SLC15A1, MOB2, CPVL, CPT2, H4C7, ITPRIP, SEMG2, BBS5, SNX12, SETD9, BCHE, FPR2, MSRB2, SLC25A32, SIGLEC15, ZNF524, HS3ST4, FBXW4, OR4F6, DPYD, ABCD2, WASHC3, NPAS3, LITAF, TOPAZ1,
ATP5MK, ACER2, DCAF4L2, CDON, INIP, EHD2, TOM1, VSIG2, ORAI3, CACNG2, USF3, NPHP1, HOXA11, ISYNA1, ZNF714, PTGES3, HOXC4, TMEM254, PTGES, IPCEF1, BDKRB2, STPG3, CHM, TGM1, COL2A1,
TFEC, OSBP2, UBE2QL1, MS4A3, LMF1, SGCE, SIX5, ABITRAM, NTN5, OR8K5, SGCG, SPESP1, SPAM1, HNRNPDL, OXNAD1, FBXO47, MGP, SNRPN, MEIOC, PIWIL1, ATP10B, PTPN12, ACTG2, MEDAG, CALCA,
LELP1, CLGN, CA14, OAS3, CCDC110, AFF4, SCN7A, CASP1, PRSS8, H4C3, OAZ1, H2BC14, CAV1, MMP9, ICOS, AGPS, RDM1, HID1, PEX5L, NAA60, ITGA9, NUDT12, FBP2, WDSUB1, SEMA6B,
ZC3H7B, S100P, STK17A, ACTR3C, ENKD1, C5orf52, BORCS7, SLC10A3, ZNF419, TCN1, TRIM65, RAG1, ZNF671, MICA, RAPGEF3, HOXD8, DCST2, SETD7, HABP4, SLC24A5, RARB, RAB23, AK2, ZNF800, SAR1B,
RHBDF1, GOLGB1, SCRN3, ADGRL2, ASPNAT, HS3ST2, NAA30, CDCP1, HRH2, SERPINB8, SMAD9, OCEL1, DTNBP1, FOXS1, ZNF414, SERINC5, GLS2, SACK1D, GPR18, DAPK1, MIPOL1, TMPRSS4, SSX7, PLXDC1, PPP2R2C,
ZNF648, ZNF564, ANTXR2, RCHY1, SHC1, GORASP2, ALKBH5, TNFRSF17, ADGRA3, OR2B6, ZNF45, TMEM132A, SYTL5, KCNJ9, TMX1, AEN, MTNR1A, ZNF181, SPDYA, TTC28, THRB, KDELR1, IPO8, CCDC30, DMPK,
C2orf76, SLC22A25, HOXC10, ELOVL5, VNN2, PNKD, PROX2, GPR15LG, ASTN1, DMRT1, OR10A2, OR5B3, ANXA2, RAB3IP, KLHL34, KCNG3, OR4P4, PCDH10, DBNL, SMS, CPT1A, H2AC25, DNAJC18, CNTN3, MRM1,
SVBP, DEFB110, ZBTB43, MTERF2, STX6, SPATA22, ZNF664, F7, RGS16, UCHL1, ST8SIA4, GALNT8, OR13C8, GSTM3, POFUT2, PGR, SH3D19, NARF, STIM2, SLFN12, ANXA11, SLFNL1, SHTN1, GNRH1, CD209,
AKAP8L, CNNM1, TIFAB, THEMIS, MAP3K19, DCAF8L2, GMPR2, MLH3, TAC3, TBC1D4, RWDD1, TMEM214, SCAMP5, DENND1A, AGTPBP1, CORO6, PHKA2, CHN2, PTMS, CFAP221, CADM3, ADAMTS13, SAMD15, H3C3, CTXN1,
RABGAP1, HSD11B2, CMBL, CD3D, AFM, C1GALT1, NIM1K, GBE1, GPR22, ABRAXAS1, ETFRF1, ANKRD13B, TMEM223, TIFA, HPN, DQX1, IL12RB2, ZNF770, BTN1A1, FGF12, ASAP3, PLPP2, SH3GLB1, GABBR2, LEPR,
FLACC1, LRRC10B, CILK1, DNAJC27, TTL, H3C1, UNC13A, BBS7, IL18, KRTAP5-2, BTBD9, GAPT, GRID2IP, NDFIP2, DNAH11, SEL1L2, BARHL2, TPK1, NSUN7, SNAP29, TRIM9, ZC2HC1A, NRIP3, CXorf58, PEX2,
GGA3, GSE1, RNF138, ZNF549, HOXA4, MARK1, C17orf78, HOXB8, EPHB2, TBCEL, CNKSR3, UGT3A1, LRRC75A, FA2H, TUBB4A, TMEM97, OR5M11, SLX4IP, UCP1, ARHGEF19, MRGPRG, ADGRD1, OR4K15, EDARADD, PDE7B,
KRT20, TMEM278, RAB11A, PLVAP, EMP3, ZFP36L2, NDUFA12, LORICRIN, ARHGAP27, TMEM9B, C19orf33, DNAJC30, UBXN2A, HPS5, EPN2, PDS5A, PRODH2, IMPACT, HES3, FSBP, C1orf116, SLA, TMED7, GALR2, PTCRA,
FAM47C, HCN4, HOXC13, LRP4, ZBED11, LRP8, TMEM186, DNAJB9, SNN, CYP27C1, OR2D2, GLYATL3, PAFAH2, SERTAD3, ZNF625, ACTA1, MYB, TMEM143, PELI1, YWHAG, CYBRD1, TMEM259, MAB21L4, TBC1D17, CD38,
TCL1A, FKBP1A, DBP, PLPP4, PHKA1, COG6, KPNA1, RASD2, CLSTN1, MKX, TNFSF8, HACL2, SLC48A1, CSF1R, CAVIN3, XKR8, H1-2, GOLM2, DEFB134, MTHFSD, MUC16, SSX5, DDX50, RAD54L2, CLTB,
ASZ1, LY96, FAM177B, ANO8, MMP3, NECAP2, ZKSCAN7, DPPA4, SYT3, TMEM215, THBS4, ADAM21, METTL8, CNTN1, REST, IL36B, MYEOV, NEK7, PREPL, GPR143, LARP4, EDA, RAB5A, UGDH, C6orf118,
NEURL1B, AHDC1, P2RY12, FGA, C1orf115, CHKB, SLC9A9, UTS2B, ABTB3, NLRP11, OR2B2, RNASE13, GDA, TRIM46, KCNRG, PPP2R2B, MBD5, UBE2O, COLGALT1, PRR32, TRMO, NFE2L2, EPM2AIP1, KRT39, WASHC5,
CKS2, CCR5, ZNF740, SIKE1, POGLUT2, ZSCAN18, LRRN4, PLPPR5, ANO5, PDPN, GTF2IRD1, FBP1, PMCH, JPH4, IFT74, CLIC1, TMEM184A, RAB4A, SLC25A22, FCAR, NUMB, MAP3K10, COQ8B, CBLIF, TSLIG3C,
RIN3, TSPAN12, CHEK2, ZDHHC20, CSN1S1, TBC1D31, L3MBTL4, STK24

Link: https://depmap.org/portal/cell_line/ACH-000920
